Organism: Homo sapiens
Source: ChEA3 tissue library, hematopoietic
Content: genes co-expressed with the factor in samples of this tissue

Co-expressed genes (300):
PRSS37, OR1N2, OR1J4, FSIP1, FGF16, AL138706.1, ATP5PBP2, EDARADD, RP11-209D20.2, PEX12, OR51L1, AC100821.1, RP11-1195F20.7, SMCO2, ZNF518B, KIRREL3, RP1-34L19.1, RASSF6, USP42, ARHGEF4, AC008592.3, HTR7P1, SVOP, MOGAT3, OLFML1,
TAS2R12P, FUT2, LDC1P, AC008280.3, MYH7B, SLC28A2, DNAJC22, ARHGAP8, GLB1L3, PRR27, DRAXIN, MLPH, ARHGDIG, TCF23, ZNF843, PCDHGB8P, RNFT1P2, DENND2A, FUT6, ADAM29, SLC29A4, DELEC1, HYKK, FRMPD3, ACTG1P14,
RP1-309K20.6, RPL5P27, RP11-111F5.5, VN1R83P, RNF207, RIMS2, ITGA10, HMGB1P39, RP11-217F16.1, ZNF283, ABCB5, ZDHHC8BP, AS3MT, RP11-617J18.1, GPR63, IL4, NPFFR1, TMEM130, AC093107.7, ACOXL, SULT2A1, IQANK1, SLC30A2, CYP3A43, VSTM4,
GGT6, ADAM33, RERG, ABCA8, CCDC27, KANSL1L, RNF152, PDE4C, POPDC1, FAM241B, AC005176.2, CFAP74, HSD11B1L, HCAR1, SLC51A, PAPLN, PRELID3A, CCDC40, POLR2MP1, MAS1, SAMD5, PCDHA9, TMEM68, LGSN, PSCA,
RAB21, HTR1D, LRRC56, TSPAN10, FBXO27, ZNF738, RP11-266L9.1, CHST6, RP11-468N14.3, MAPT, HAP1, FMO3, LCTL, RP11-1023L17.2, MARVELD3, AP1B1P2, TMEM191C, SHH, CLDN4, CYP2B6, ZNF382, FRMPD1, CPT1C, RP1-202I21.3, TMPRSS12,
RP11-564H18.1, TEX12, ZNG1F, CA5A, RP11-475F14.1, RP11-486O13.5, HAMP, AC010154.2, SSTR2, KCNJ14, MTND1P1, FITM2, CYP3A137P, RP11-75A5.1, TUBGCP4, TSPY18P, TSPY19P, PRAMEF28P, RP11-507A3.1, CH17-223I5.7, AP000351.4, RP11-160K17.1, AC087499.8, RP11-485B17.12, CH17-184J24.5,
GU182354.3, RP11-483E23.12, RP11-536P16.11, GALR1, RP11-627K11.5, FXYD6P3, AC005042.1, AC006499.9, AC007322.5, AC008622.1, AC008641.1, AC011380.1, AC012363.1, AC016734.1, AC018902.1, AC022210.1, AC026449.1, AC055866.1, AC069499.1, AC073130.2, AC091304.1, AC098784.1, AC104581.1, AC105009.1, AC126407.1,
AL049872.1, AL138751.1, AL158839.1, AL356135.1, AP001888.1, CR759815.1, CR847794.1, CT476828.15, CT476828.7, CT476828.8, CTD-2031P19.4, GU182354.5, GU182358.3, HCG19P, IGHD1-1, IGHD1-14, IGHD1-20, IGHD1-26, IGHD1-7, IGHD1OR15-1A, IGHD1OR15-1B, IGHD2-21, IGHD4-11, IGHD4-17, IGHD4-23,
IGHD4-4, IGHD4OR15-4A, IGHD4OR15-4B, IGHD5-12, IGHD5-18, IGHD5-24, IGHD5-5, IGHD5OR15-5A, IGHD5OR15-5B, IGHD6-13, IGHD6-19, IGHD6-25, IGHD6-6, IGHD7-27, IGHV1OR16-2, IGHVIII-22-2, KRT18P53, NMTRS-TGA3-1, RP1-66C13.2, RP11-145M9.2, RP11-157B13.10, RP11-23E10.5, RP11-324E6.8, RP11-395E19.5, RP11-432M8.4,
RP11-435I10.6, RP11-467N20.8, RP11-552E4.4, RP6-166C19.17, RP6-166C19.18, RP6-166C19.20, RP6-166C19.23, RPL41P5, TRBD1, TRDD1, TRDD2, TRDD3, TSPY16P, USP9YP22, USP9YP24, WI2-1043J20.1, AC087651.1, GS1-388B5.8, IGHVII-62-1, RP11-529J17.5, RP11-17E15.1, TSPY21P, CT47A6, AC063956.1, AC063956.2,
TRAPPC2P9, CTD-2057D4.2, RP1-37N7.7, ELOCP5, RP11-105L10.1, AC006335.10, RP11-790L1.3, RP5-1193P9.2, RP13-177J6.1, RP13-177J6.2, CTD-2579N5.4, RP1-138A5.2, DUX4L12, KRTAP9-11P, WBP1LP5, ELOCP13, KRTAP5-14P, RP11-492L8.1, RP11-42I10.3, RP11-373F14.2, RP11-568A7.1, RP4-608O15.3, RP11-1236K1.11, RP5-1014O16.9, AL135842.1,
RP11-657G5.2, AC137527.2, RP1-209B9.2, AC004386.3, KSR1P1, RP5-901A4.5, RPS27AP14, KCTD19, RP11-932O9.3, GU182353.5, RP11-1437A8.7, RP11-23E10.7, REXO1L4P, RP6-166C19.12, RP6-166C19.13, RP6-166C19.15, RP6-166C19.16, RP6-166C19.19, RP6-166C19.21, GU182355.5, RP11-521D12.4, ELOCP11, ELOCP16, RP11-121C1.1, CTB-147N14.7

Transcription factor: ZNF841 (zinc finger protein 841)
